Set: interleukin-1 receptor complex
Species: Homo sapiens
Database: Enrichr library Jensen COMPARTMENTS
Set type: proteins located in a subcellular compartment
Resource: http://compartments.jensenlab.org/

Genes (121):
AKT1, ANKH, B4DEV8, BCKDHA, C3W5P5, CASP1, CCL2, CCL5, CD300LF, CD8A, CEBPB, CHUK, CLEC18A, CRIP3, CXCL1, CXCL8, DDX39A, DEFB4A, FGD1, FOXF2, FRAS1, FREM1, GADD45B, HSA-MIR-146B-5P, ICAM1,
IFIH1, IFNB1, IKBKB, IKBKG, IL10, IL12A, IL18, IL18BP, IL18R1, IL18RAP, IL1A, IL1B, IL1R1, IL1R2, IL1RAP, IL1RAPL1, IL1RN, IL2, IL33, IL33R, IL36A, IL36B, IL36G, IL36R, IL36RN,
IL6, IRAK1, IRAK2, IRAK3, IRAK4, IRF3, LAYN, MAGEH1, MAPK8, MCF2L, MEFV, MIR196A1, MLNR, MT1E, MYD88, NDUFAB1, NFKBIA, NFKBIZ, NLRC4, NLRP1, NLRP3, NLRP4, NOD1, NOD2, NRROS,
NUP160, PCDH7, PSMA1, PSMB4, PTF1A, PTGS2, RAB12, RIGI, RIPK1, S100A13, S100A7, SARM1, SARNP, SCNN1B, SEH1L, SELE, SIGIRR, SNAPC4, SPG7, TAB1, TAB2, TICAM1, TICAM2, TIRAP, TLR1,
TLR10, TLR2, TLR3, TLR4, TLR5, TLR6, TLR7, TLR8, TLR9, TMED7, TMED7-TICAM2, TNF, TNFRSF1A, TNFSF18, TOLLIP, TOM1, TRAF6, TRIM67, U6, WDR19, ZMYND11
